RPL32 (Homo sapiens): relations recorded in MSigDB transcription factor motif sets

RPL32 has its expression controlled by ELK1; ESRRA; GABPA; GABPB2; RFX1.